Organism: Mus musculus
Source: Enrichr library MGI Mammalian Phenotype Level 4 2024
Set type: genes associated with a phenotype
Resource: http://www.informatics.jax.org/

Genes (9):
- Aldh1a2 (aldehyde dehydrogenase family 1, subfamily A2)
- Chrd (chordin)
- Eya1 (EYA transcriptional coactivator and phosphatase 1)
- Gcm2 (glial cells missing homolog 2)
- Hoxa1 (homeobox A1)
- Hoxa3 (homeobox A3)
- Tbx1 (T-box 1)
- Pax9 (paired box 9)
- Vegfa (vascular endothelial growth factor A)

Set: Absent Parathyroid Glands MP:0000680
